MP_DECREASED_PLATELET_AGGREGATION
Mus musculus, MSigDB 2026.2.Mm, Mammalian Phenotype Ontology

decrease in the ability of one platelet to one or more other platelets via adhesion molecules

Exact source: MP:0009549

Members (62):
- Pik3c2a (phosphatidylinositol-4-phosphate 3-kinase catalytic subunit type 2 alpha)
- Cd40 (CD40 antigen)
- Clec1b (C-type lectin domain family 1, member b)
- Pld1 (phospholipase D1)
- Rasgrp2 (RAS, guanyl releasing protein 2)
- Lcp2 (lymphocyte cytosolic protein 2)
- Bloc1s6 (biogenesis of lysosomal organelles complex-1, subunit 6, pallidin)
- Plcg2 (phospholipase C, gamma 2)
- Treml1 (triggering receptor expressed on myeloid cells-like 1)
- Hps3 (HPS3, biogenesis of lysosomal organelles complex 2 subunit 1)
- Stim1 (stromal interaction molecule 1)
- P2ry12 (purinergic receptor P2Y, G-protein coupled 12)
- Fads2 (fatty acid desaturase 2)
- Pik3cg (phosphatidylinositol-4,5-bisphosphate 3-kinase catalytic subunit gamma)
- Bloc1s4 (biogenesis of lysosomal organelles complex-1, subunit 4, cappuccino)
- Stx8 (syntaxin 8)
- P2ry1 (purinergic receptor P2Y, G-protein coupled 1)
- Tec (tec protein tyrosine kinase)
- Fga (fibrinogen alpha chain)
- Vwf (Von Willebrand factor)
- Plek (pleckstrin)
- Mink1 (misshapen-like kinase 1 (zebrafish))
- Inpp5d (inositol polyphosphate-5-phosphatase D)
- Gnaq (guanine nucleotide binding protein, alpha q polypeptide)
- Pik3cb (phosphatidylinositol-4,5-bisphosphate 3-kinase catalytic subunit beta)
- Gas6 (growth arrest specific 6)
- Entpd1 (ectonucleoside triphosphate diphosphohydrolase 1)
- Vps33a (VPS33A CORVET/HOPS core subunit)
- Rap1b (RAS related protein 1b)
- F11 (coagulation factor XI)
- Ranbp10 (RAN binding protein 10)
- Ap3d1 (adaptor-related protein complex 3, delta 1 subunit)
- Bloc1s5 (biogenesis of lysosomal organelles complex-1, subunit 5, muted)
- Unc13d (unc-13 homolog D)
- Fermt3 (fermitin family member 3)
- Ap3b1 (adaptor-related protein complex 3, beta 1 subunit)
- Mpig6b (megakaryocyte and platelet inhibitory receptor G6b)
- Emilin1 (elastin microfibril interfacer 1)
- Nbeal2 (neurobeachin-like 2)
- Capn1 (calpain 1)
- Itga2 (integrin alpha 2)
- Rab27a (RAB27A, member RAS oncogene family)
- Gp6 (glycoprotein 6 platelet)
- Gnaz (guanine nucleotide binding protein, alpha z subunit)
- Dtnbp1 (dystrobrevin binding protein 1)
- Scube1 (signal peptide, CUB domain, EGF-like 1)
- Abcg5 (ATP binding cassette subfamily G member 5)
- Lat (linker for activation of T cells)
- Fcer1g (Fc receptor, IgE, high affinity I, gamma polypeptide)
- Tmem163 (transmembrane protein 163)
- Emilin2 (elastin microfibril interfacer 2)
- Mertk (MER proto-oncogene tyrosine kinase)
- Ptgs1 (prostaglandin-endoperoxide synthase 1)
- Itga2b (integrin alpha 2b)
- Ptpn9 (protein tyrosine phosphatase, non-receptor type 9)
- Rab27b (RAB27B, member RAS oncogene family)
- Fgg (fibrinogen gamma chain)
- Tbxas1 (thromboxane A synthase 1, platelet)
- Cd40lg (CD40 ligand)
- Agbl4 (ATP/GTP binding protein-like 4)
- Clic1 (chloride intracellular channel 1)
- Pear1 (platelet endothelial aggregation receptor 1)
